Organism: Mus musculus
Source: miEAA, MNDR precursor

microRNAs (102):
mmu-let-7b, mmu-let-7d, mmu-let-7e, mmu-let-7g, mmu-let-7i, mmu-mir-101a, mmu-mir-101b, mmu-mir-106a, mmu-mir-106b, mmu-mir-107, mmu-mir-125a, mmu-mir-126a, mmu-mir-130a, mmu-mir-130b, mmu-mir-132, mmu-mir-133b, mmu-mir-134, mmu-mir-135b, mmu-mir-140, mmu-mir-141, mmu-mir-144, mmu-mir-146a, mmu-mir-146b, mmu-mir-151, mmu-mir-155,
mmu-mir-15a, mmu-mir-15b, mmu-mir-17, mmu-mir-181a-1, mmu-mir-181c, mmu-mir-181d, mmu-mir-182, mmu-mir-186, mmu-mir-18a, mmu-mir-18b, mmu-mir-193b, mmu-mir-195a, mmu-mir-19a, mmu-mir-200c, mmu-mir-203, mmu-mir-20a, mmu-mir-20b, mmu-mir-212, mmu-mir-22, mmu-mir-221, mmu-mir-222, mmu-mir-23a, mmu-mir-23b, mmu-mir-25, mmu-mir-26b,
mmu-mir-27a, mmu-mir-27b, mmu-mir-291a, mmu-mir-294, mmu-mir-298, mmu-mir-29a, mmu-mir-29c, mmu-mir-301a, mmu-mir-301b, mmu-mir-302b, mmu-mir-302d, mmu-mir-30a, mmu-mir-30b, mmu-mir-30d, mmu-mir-30e, mmu-mir-31, mmu-mir-320, mmu-mir-322, mmu-mir-326, mmu-mir-328, mmu-mir-33, mmu-mir-337, mmu-mir-338, mmu-mir-340, mmu-mir-342,
mmu-mir-346, mmu-mir-350, mmu-mir-376b, mmu-mir-381, mmu-mir-409, mmu-mir-410, mmu-mir-429, mmu-mir-431, mmu-mir-433, mmu-mir-449c, mmu-mir-455, mmu-mir-466d, mmu-mir-485, mmu-mir-488, mmu-mir-489, mmu-mir-495, mmu-mir-590, mmu-mir-598, mmu-mir-652, mmu-mir-666, mmu-mir-669h, mmu-mir-669k, mmu-mir-712, mmu-mir-743a, mmu-mir-93,
mmu-mir-98, mmu-mir-99b

microRNA set: Multiple sclerosis relapsing-remitting
